Organism: Homo sapiens
Source: Harmonizome dataset GeneRIF Biological Term Annotations
Set type: biological term
Association: gene-biological term associations from literature-supported statements describing functions of genes
Measurement: association by literature curation

Genes (182):
SCN2A, ESR1, TERT, CHD2, DYNC1H1, COL17A1, RGS2, H1-1, ABCA5, GMPPB, FCGR3B, NPAP1, SLC6A3, NLRP1, IL36RN, CARD14, XBP1, FTL, PTPN22, CCBE1, FCGR3A, KCNT1, THRB, SLC6A4, ST6GAL1,
MMP9, IL4, FLT4, IL1RN, HTR1A, CTLA4, DTNBP1, GUCY2D, FCGR2A, SLC19A3, RBFOX1, CXCL13, SPTAN1, TLR2, OXT, SCN1A, ANTXR1, CRB1, CDKL5, VCAM1, ATRX, IL17A, TNF, C3, HP,
MYG1, DEL17Q12, ARX, PNPO, CAV1, TYR, CAMP, HCN2, PDGFRA, PSEN1, PON1, ATM, LMNA, HLA-A, FOS, SLC35A1, TUBB4A, NPPC, SNAP25, GAD2, PSMD9, CCL17, FOXP1, CHRM3, GUCA1A,
TLR4, GABRA1, PDGFRB, CCR1, CACNA1G, DRD2, AGPAT2, S100B, IL22, CEP250, STXBP1, NPY, APTX, BSCL2, DPP4, KCNMB3, FOXC2, NEDD4L, VAMP2, CDSN, HLA-B, AAAS, GRM4, GPR143, ABCC6,
CCL2, KRT5, MYOT, MIR155, FOXP3, CHRFAM7A, H1-2, MAGT1, ZEB2, SACK1H, COMT, SLC2A1, MBL2, PTK2, SYT11, CAVIN1, ALS2, HSD17B10, APP, NRXN1, KCNMA1, MMP8, IL6, AGL, ABAT,
CLCN2, TIMP2, DEL15Q11.2, FRZB, SMOC2, ACE, MMP12, VRK2, PLAT, IL10, ENPP1, CEP20, FGF13, BEST1, COL7A1, THAP1, TOR1A, TGFB1, AGTR1, IL1A, H1-3, GABRG2, HLA-DQA1, MMP2, EGFR,
TSLP, CXCL8, CACNA1H, SCN1B, HCN1, MMP13, RHOA, CYP2D6, HLA-DRB1, MAOA, IL1B, NR3C1, IFNG, KRT14, CACNA1A, TRPC4, CAT, HIF1A, UCN, CCL3, MECP2, RB1, CFH, CHRNA4, CLN8,
CCR2, TH, STX1A, ABCA4, CTSC, AGT, DEL15Q13.3

Gene list: generalized
